Organism: Bos taurus
Source: Gene Ontology annotations
Aspect: biological process
Evidence codes: IBA biological aspect of ancestor; IEA electronic annotation; ISS sequence or structural similarity

Genes annotated directly (6):
- TXNRD2 (thioredoxin reductase 2): involved in, IEA; ISS; IBA
- NFE2L1 (NFE2 like bZIP transcription factor 1): involved in, ISS PMID:10601325; ISS PMID:11342101
- SEPHS1 (selenophosphate synthetase 1): involved in, ISS; IEA
- NFE2L2 (NFE2 like bZIP transcription factor 2): involved in, IEA; ISS
- ERO1A (endoplasmic reticulum oxidoreductase 1 alpha): involved in, ISS
- SELENOT (selenoprotein T): involved in, ISS; IBA

Genes annotated directly: involved in, IEA (22):
A0A3Q1MRD2, A0AAA9SI25, A0ABI0P1I9, DNAJC10, GLRX3, GPX1, NME8, NQO1, NXNL1, P4HB, PDIA3, PDIA4, PDIA5, PDIA6, QSOX1, TMX3, TXNDC11, TXNDC15, TXNDC5, TXNDC8, TXNDC9, TXNRD3

Genes annotated directly: involved in, IEA; IBA (4):
- GSR (glutathione-disulfide reductase)
- KRIT1 (KRIT1 ankyrin repeat containing)
- TXN (thioredoxin)
- TXNRD1 (thioredoxin reductase 1)

Genes annotated directly: involved in, IBA (7):
PRDX1 PRDX2 PRDX3 PRDX4 PRDX5 PRDX6 TXN2

GO term: cell redox homeostasis
Any process that maintains the redox environment of a cell or compartment within a cell.
Identifier: GO:0045454
Parent terms: is a cellular homeostasis
